Organism: Caenorhabditis elegans
Source: GTRD 18.06
Method: at least one ChIP-seq meta-cluster of the factor in the promoter, -1000 to +100 bp from the transcription start site

Bound genes (206):
21ur-11151, 21ur-13616, 21ur-14023, ahsa-1, arrd-19, atad-3, B0393.10, C01G10.7, C04A11.t1, C06A1.9, C08F8.9, C09E7.7, C17C3.22, C17C3.23, C30E1.9, C34C12.2, C34C12.8, C42D8.14, C42D8.t1, C46C2.12, C47E8.4, C49A9.10, C49F8.10, C51F7.3, C51F7.4,
cap-2, cct-8, cdc-48.1, ced-5, cls-2, clsp-1, cmtr-1, cnk-1, cox-5A, cpt-2, ctf-4, cyc-2.1, dad-1, dnj-28, dnj-9, drr-2, eef-1G, eef-2, eel-1, eelo-2, egg-5, ekl-4, emb-1, epn-1, F01D4.5,
F09E5.9, F17C11.15, F17H10.1, F18E3.13, F21C10.10, F26F4.14, F32D8.13, F35F10.1, F36A2.9, F39B2.14, F44E5.4, F44E5.5, F49D11.12, F49D11.t1, F49D11.t2, F52D10.12, F52D10.7, F54E7.10, F54E7.11, F56F3.10, F56F3.11, F56G4.6, F57B10.17, F58G1.11, F59C6.15,
F59C6.18, F59C6.19, fbxb-58, fbxl-2, ftt-2, gmps-1, gpap-1, H37A05.6, his-37, hpr-9, hsp-3, hsp-90, hsr-9, icd-2, ifet-1, ift-43, imb-3, ins-39, intk-1, K01G5.10, K07D4.2, K08F11.7, K10D2.5, K11H12.12, K11H12.13,
K11H12.8, K12H4.5, lin-35, lin-53, lin-54, lron-10, mans-3, mex-1, mir-354, mrps-28, mtcu-2, nhl-2, nhr-35, nhr-68, nhr-79, nra-2, nrde-2, ntl-11, pck-2, pcn-1, pms-2, prp-19, R01H5.2, R01H5.t1, R03E9.7,
R03G8.4, R04A9.t1, R04D3.t2, R04D3.t3, R06C1.4, R107.5, R12E2.18, rab-7, rpl-12, rpl-15, rpl-18A, rpl-3, rpl-35, rpl-7A, rpr-1, rps-12, rps-15, rps-19, rps-20, rps-26, rps-28, rps-3A, scpr-1, sec-61.B, sec-61.G,
serp-1.1, set-16, set-21, ska-3, sls-2.2, sls-2.4, spcs-3, spe-48, spgt-1, sre-23, srpr-1.1, sucl-1, sup-6, supr-1, T04C10.7, T04C10.8, T04C10.9, T06C12.16, T14F9.13, T14F9.t1, T27A3.12, T27A3.9, T27A8.8, T28F4.1, tag-340,
tasp-1, thoc-5, tmem-107, tomm-20, trap-3, tre-1, vps-51, W03C9.5, W03C9.9, W04C9.4, W06H8.16, W06H8.5, W09D6.t1, W09D6.t2, wbp-4, wve-1, Y17G9B.5, Y24D9A.10, Y24D9A.9, Y25C1A.8, Y38F2AR.16, Y39B6A.43, Y41D4B.4, Y43F8C.22, Y53F4B.47,
Y55F3AR.2, Y62F5A.12, ZK265.10, ZK829.13, ZK994.7, ZK994.t2

Factor: mstr-1 (AN1-type domain-containing protein)
